Organism: Mus musculus
Source: Rat Genome Database disease ontology annotations
Evidence codes: IAGP association of genotype and phenotype; IDA direct assay; ISO sequence orthology

Genes annotated directly (117):
- Abcb1a (ATP-binding cassette, sub-family B member 1A): ISO PMID:19323616
- Abcb1b (ATP-binding cassette, sub-family B member 1B): ISO PMID:19323616
- Ace (angiotensin I converting enzyme): ISO PMID:24775918 | severity, ISO PMID:19482546 | susceptibility, ISO PMID:20182789
- Adora1 (adenosine A1 receptor): ISO PMID:18787037
- Adrb1 (adrenergic receptor, beta 1): susceptibility, ISO PMID:20948559
- Ago2 (argonaute RISC catalytic subunit 2): ISO from ClinVar PMID:25741868
- Agtpbp1 (ATP/GTP binding protein 1): ISO from ClinVar PMID:25741868
- Alms1 (ALMS1, centrosome and basal body associated): ISO from ClinVar PMID:17594715
- Alx4 (aristaless-like homeobox 4): ISO from ClinVar PMID:19692347
- App (amyloid beta precursor protein): ISO PMID:35504110
- Arv1 (ARV1 homolog, fatty acid homeostasis modulator): ISO from ClinVar PMID:25741868
- Asxl2 (ASXL transcriptional regulator 2): ISO from ClinVar PMID:27693232
- Bdnf (brain derived neurotrophic factor): ISO PMID:16061712
- Bicd2 (BICD cargo adaptor 2): ISO from ClinVar PMID:25741868
- Bmp7 (bone morphogenetic protein 7): IAGP from MouseDO
- Cacna1a (calcium channel, voltage-dependent, P/Q type, alpha 1A subunit): ISO from ClinVar PMID:25741868
- Camk2b (calcium/calmodulin-dependent protein kinase II, beta): ISO from ClinVar PMID:28492532
- Camk2d (calcium/calmodulin-dependent protein kinase II, delta): ISO from ClinVar PMID:25741868
- Ccl2 (C-C motif chemokine ligand 2): ISO PMID:20855682
- Ccl5 (C-C motif chemokine ligand 5): severity, ISO PMID:20847078
- Chd2 (chromodomain helicase DNA binding protein 2): ISO from ClinVar PMID:25384982
- Chd4 (chromodomain helicase DNA binding protein 4): ISO from ClinVar PMID:25741868
- Chd7 (chromodomain helicase DNA binding protein 7): ISO from ClinVar PMID:25741868
- Col2a1 (collagen, type II, alpha 1): ISO from ClinVar PMID:15895462
- Col6a1 (collagen, type VI, alpha 1): ISO from ClinVar PMID:25741868
- Crp (C-reactive protein, pentraxin-related): ISO PMID:21493247
- Csnk2a1 (casein kinase 2, alpha 1 polypeptide): ISO from ClinVar PMID:11574463
- Ctsk (cathepsin K): ISO from ClinVar PMID:10074491
- Ctss (cathepsin S): ISO PMID:33062070
- Cxcl5 (C-X-C motif chemokine ligand 5): ISO PMID:15988615
- Cyba (cytochrome b-245, alpha polypeptide): severity, ISO PMID:20367952
- Cysltr1 (cysteinyl leukotriene receptor 1): ISO PMID:18490405
- Cysltr2 (cysteinyl leukotriene receptor 2): ISO PMID:18490405
- Ddc (dopa decarboxylase): ISO from ClinVar PMID:25001633
- Ddx3x (DEAD box helicase 3, X-linked): ISO from ClinVar PMID:25741868
- Dennd5b (DENN domain containing 5B): ISO from ClinVar PMID:25741868
- Edn1 (endothelin 1): ISO PMID:17198911; ISO PMID:18580062; ISO PMID:19358946
- Ednra (endothelin receptor type A): ISO PMID:19358946; ISO from CTD PMID:20083432; ISO PMID:20083432
- Eln (elastin): ISO from ClinVar PMID:28492532
- Fgfr3 (fibroblast growth factor receptor 3): ISO from ClinVar PMID:10607835
- Flvcr1 (feline leukemia virus subgroup C cellular receptor 1): ISO from ClinVar PMID:21070897
- Gata4 (GATA binding protein 4): ISO from ClinVar PMID:28492532
- Gc (vitamin D binding protein): susceptibility, ISO PMID:30782293
- Gch1 (GTP cyclohydrolase 1): ISO from ClinVar PMID:23660475
- Ghrh (growth hormone releasing hormone): ISO PMID:16750036 | treatment, IDA PMID:23815362
- Ghrl (ghrelin): ISO PMID:26943473
- Ghsr (growth hormone secretagogue receptor): ISO from ClinVar PMID:25741868; ISO PMID:26943473
- Gnas (GNAS complex locus): ISO from ClinVar PMID:10980525
- Hbb-b1 (hemoglobin, beta adult major chain): severity, ISO PMID:19774216
- Hcrt (hypocretin): ISO PMID:15627867
- Hgsnat (heparan-alpha-glucosaminide N-acetyltransferase): ISO from ClinVar PMID:25741868
- Hmox1 (heme oxygenase 1): ISO PMID:17511582
- Hp (haptoglobin): ISO PMID:19566894
- Icam1 (intercellular adhesion molecule 1): ISO PMID:20004360
- Il10 (interleukin 10): ISO PMID:22143914
- Il1b (interleukin 1 beta): ISO PMID:19342292; ISO PMID:20040038
- Il1rl1 (interleukin 1 receptor-like 1): ISO PMID:28960823
- Il33 (interleukin 33): severity, ISO PMID:28960823
- Il6 (interleukin 6): ISO PMID:20668869
- Itpr1 (inositol 1,4,5-trisphosphate receptor 1): ISO from ClinVar PMID:10664581
- Kif7 (kinesin family member 7): ISO from ClinVar PMID:16199547
- Kmt2a (lysine (K)-specific methyltransferase 2A): ISO from ClinVar PMID:22795537
- Kmt2c (lysine (K)-specific methyltransferase 2C): ISO from ClinVar PMID:25741868
- Lep (leptin): ISO PMID:18606530
- Lepr (leptin receptor): susceptibility, ISO PMID:18204169
- Ltc4s (leukotriene C4 synthase): ISO PMID:25211287
- Magel2 (MAGE family member L2): ISO from ClinVar PMID:25473036
- Mapt (microtubule-associated protein tau): ISO PMID:35504110
- Mecp2 (methyl CpG binding protein 2): ISO from ClinVar PMID:10508514
- Megf10 (multiple EGF-like-domains 10): ISO from ClinVar PMID:25741868
- Mmp9 (matrix metallopeptidase 9): ISO PMID:19652426 | disease progression, ISO PMID:20836084
- Mtor (mechanistic target of rapamycin kinase): ISO from ClinVar PMID:23636326
- Muc1 (mucin 1, transmembrane): ISO PMID:19336590
- Ngf (nerve growth factor): ISO PMID:17667845
- Nos2 (nitric oxide synthase 2, inducible): ISO PMID:18098375 | severity, ISO PMID:18413499
- Nos3 (nitric oxide synthase 3, endothelial cell): ISO PMID:16806535; ISO PMID:18651156; ISO PMID:20159829 | severity, ISO PMID:18413499
- Notch2 (notch 2): ISO from ClinVar PMID:25741868
- Npc1 (NPC intracellular cholesterol transporter 1): ISO from ClinVar PMID:28492532
- Nr3c1 (nuclear receptor subfamily 3, group C, member 1): ISO PMID:15611350
- Nrg1 (neuregulin 1): susceptibility, ISO PMID:25325441
- Nsd1 (nuclear receptor-binding SET-domain protein 1): ISO from ClinVar PMID:25741868
- Ntrk1 (neurotrophic tyrosine kinase, receptor, type 1): ISO PMID:17667845
- Pik3ca (phosphatidylinositol-4,5-bisphosphate 3-kinase catalytic subunit alpha): ISO from ClinVar PMID:15016963
- Pla2g7 (phospholipase A2, group VII (platelet-activating factor acetylhydrolase, plasma)): ISO PMID:21698055
- Poc1a (POC1 centriolar protein A): ISO from ClinVar PMID:25741868
- Prr12 (proline rich 12): ISO from ClinVar PMID:25741868
- Ptgs2 (prostaglandin-endoperoxide synthase 2): ISO PMID:18413499
- Ptx3 (pentraxin related gene): severity, ISO PMID:28960823
- Puf60 (poly-U binding splicing factor 60): ISO from ClinVar PMID:25741868
- Pura (purine rich element binding protein A): ISO from ClinVar PMID:25439098
- Qrich1 (glutamine-rich 1): ISO from ClinVar PMID:25741868
- Rela (Rela proto-oncogene, NFKB subunit): ISO PMID:17013605
- Satb2 (special AT-rich sequence binding protein 2): ISO from ClinVar PMID:25741868
- Scn2a (sodium channel, voltage-gated, type II, alpha): ISO from ClinVar PMID:28492532
- Scn5a (sodium channel, voltage-gated, type V, alpha): ISO from ClinVar PMID:15840476
- Sdhd (succinate dehydrogenase complex, subunit D, integral membrane protein): ISO from ClinVar PMID:25741868
- Selenon (selenoprotein N): ISO from ClinVar PMID:12192640
- Serpine1 (serine (or cysteine) peptidase inhibitor, clade E, member 1): ISO PMID:18330639
- Sftpb (surfactant associated protein B): ISO PMID:25953386
- Slc12a2 (solute carrier family 12, member 2): ISO from ClinVar PMID:25741868
- Slc35a2 (solute carrier family 35 (UDP-galactose transporter), member A2): ISO from ClinVar PMID:25741868
- Slc6a4 (solute carrier family 6 (neurotransmitter transporter, serotonin), member 4): ISO PMID:19014073
- Slc9a3 (solute carrier family 9 (sodium/hydrogen exchanger), member 3): ISO PMID:27606885
- Stat1 (signal transducer and activator of transcription 1): ISO from ClinVar PMID:28492532
- Tardbp (TAR DNA binding protein): exacerbates, ISO PMID:38104368
- Tbcd (tubulin-specific chaperone d): ISO from ClinVar PMID:25741868
- Tmem208 (transmembrane protein 208): ISO from ClinVar PMID:25741868
- Tnf (tumor necrosis factor): ISO PMID:14633242; ISO PMID:20846669 | susceptibility, ISO PMID:19022640
- Tnfrsf1a (tumor necrosis factor receptor superfamily, member 1a): ISO PMID:19148690
- Trappc4 (trafficking protein particle complex 4): ISO from ClinVar PMID:25741868
- Ttn (titin): ISO from ClinVar PMID:17576681
- Tubb2a (tubulin, beta 2A class IIA): ISO from ClinVar PMID:25741868
- Tubb4a (tubulin, beta 4A class IVA): ISO from ClinVar PMID:22791712
- Ugp2 (UDP-glucose pyrophosphorylase 2): ISO from ClinVar PMID:25741868
- Vars2 (valyl-tRNA synthetase 2, mitochondrial): ISO from ClinVar PMID:25741868
- Vdr (vitamin D (1,25-dihydroxyvitamin D3) receptor): susceptibility, ISO PMID:30782293
- Zfx (zinc finger protein X-linked): ISO from ClinVar PMID:25741868

Genes annotated directly: ISO from ClinVar (20):
Eif5a Slc17a5 Nrp2 Actb Nexmif Baz2b Unc80 Hecw2 Ank3 Adar Kdm5b Ctcf Ankrd11 Las1l Gli2 Lins1 Eif2s3x Arid1b Afg2b Kif5b

Shown not to apply (1):
- Slc6a4 : no association, ISO PMID:15867649; ISO PMID:16215942

Disease: obstructive sleep apnea
A sleep apnea that is characterized by repeated collapse and obstruction of the upper airway during sleep, which results in reduced airflow (hypopnea) or complete airflow cessation (apnea), oxygen desaturation, and arousals from sleep.
Identifier: DOID:0050848
Synonyms: obstructive sleep apneas; obstructive sleep apnea syndrome; OSAHS; Sleep Apnea Hypopnea Syndrome; upper airway resistance sleep apnea syndrome
Parent terms: is a sleep apnea
